Disease: hereditary spastic paraplegia 33
Species: Homo sapiens
Database: Rat Genome Database disease ontology annotations
Description: A hereditary spastic paraplegia that has material basis in mutation in the ZFYVE27 gene on chromosome 10q24.
Identifier: DOID:0110784
Synonyms: autosomal dominant spastic paraplegia 33; SPG33; ZFYVE27-RELATED CONDITION
Parent terms: is a autosomal dominant disease; is a hereditary spastic paraplegia
Evidence codes: IAGP association of genotype and phenotype

Genes annotated directly (39):
- ALS2 (alsin Rho guanine nucleotide exchange factor ALS2): IAGP from ClinVar PMID:25741868
- ANK2 (ankyrin 2): IAGP from ClinVar
- ATP13A2 (ATPase cation transporting 13A2): IAGP from ClinVar PMID:25741868
- ATP1A3 (ATPase Na+/K+ transporting subunit alpha 3): IAGP from ClinVar PMID:25741868
- ATPAF2 (ATP synthase mitochondrial F1 complex assembly factor 2): IAGP from ClinVar
- CACNA1D (calcium voltage-gated channel subunit alpha1 D): IAGP from ClinVar PMID:25741868
- CAMTA1 (calmodulin binding transcription activator 1): IAGP from ClinVar PMID:25741868
- CCDC82 (coiled-coil domain containing 82): IAGP from ClinVar PMID:25741868
- CNKSR2 (connector enhancer of kinase suppressor of Ras 2): IAGP from ClinVar PMID:25741868
- COL4A1 (collagen type IV alpha 1 chain): IAGP from ClinVar PMID:25741868
- CSF1R (colony stimulating factor 1 receptor): IAGP from ClinVar PMID:25741868
- CSMD1 (CUB and Sushi multiple domains 1): IAGP from ClinVar PMID:25741868
- DGKZ (diacylglycerol kinase zeta): IAGP from ClinVar PMID:25741868
- DYNC1H1 (dynein cytoplasmic 1 heavy chain 1): IAGP from ClinVar PMID:25741868
- EARS2 (glutamyl-tRNA synthetase 2, mitochondrial): IAGP from ClinVar PMID:22492562
- EXT1 (exostosin glycosyltransferase 1): IAGP from ClinVar PMID:25741868
- GABRB3 (gamma-aminobutyric acid type A receptor subunit beta3): IAGP from ClinVar PMID:23934111
- H1-4 (H1.4 linker histone, cluster member): IAGP from ClinVar PMID:25741868
- IFIH1 (interferon induced with helicase C domain 1): IAGP from ClinVar PMID:25620204
- IRF2BPL (interferon regulatory factor 2 binding protein like): IAGP from ClinVar PMID:25741868
- KCNQ2 (potassium voltage-gated channel subfamily Q member 2): IAGP from ClinVar PMID:12742592
- KIF1A (kinesin family member 1A): IAGP from ClinVar PMID:25741868
- LAMB1 (laminin subunit beta 1): IAGP from ClinVar PMID:25741868
- MECP2 (methyl-CpG binding protein 2): IAGP from ClinVar PMID:11309367
- MIPEP (mitochondrial intermediate peptidase): IAGP from ClinVar PMID:25741868
- MORC2 (MORC family CW-type zinc finger 2): IAGP from ClinVar PMID:25741868
- NPTN (neuroplastin): IAGP from ClinVar PMID:25741868
- PLA2G6 (phospholipase A2 group VI): IAGP from ClinVar PMID:16783378
- POLR3A (RNA polymerase III subunit A): IAGP from ClinVar PMID:25741868; IAGP from ClinVar PMID:29389947
- RNASEH2A (ribonuclease H2 subunit A): IAGP from ClinVar PMID:21454563; IAGP from ClinVar PMID:25741868
- RTTN (rotatin): IAGP from ClinVar PMID:25741868
- SARS2 (seryl-tRNA synthetase 2, mitochondrial): IAGP from ClinVar PMID:17576681; IAGP from ClinVar PMID:25741868
- SLC9A1 (solute carrier family 9 member A1): IAGP from ClinVar
- SPG7 (SPG7 matrix AAA peptidase subunit, paraplegin): IAGP from ClinVar PMID:25741868
- SPTAN1 (spectrin alpha, non-erythrocytic 1): IAGP from ClinVar PMID:25741868
- TARS2 (threonyl-tRNA synthetase 2, mitochondrial): IAGP from ClinVar PMID:25741868
- TRPM3 (transient receptor potential cation channel subfamily M member 3): IAGP from ClinVar PMID:25741868
- TUBA1A (tubulin alpha 1a): IAGP from ClinVar PMID:25741868
- ZFYVE27 (zinc finger FYVE-type containing 27): IAGP from ClinVar; IAGP from ClinVar PMID:16826525; IAGP from ClinVar PMID:25741868; 1 more
